Organism: Homo sapiens
Source: miEAA, GO Annotations indirect mature

microRNAs (201):
hsa-let-7a-3p, hsa-let-7b-3p, hsa-let-7b-5p, hsa-let-7f-1-3p, hsa-let-7f-2-3p, hsa-miR-106a-3p, hsa-miR-106a-5p, hsa-miR-106b-5p, hsa-miR-1185-1-3p, hsa-miR-1185-2-3p, hsa-miR-1228-3p, hsa-miR-1229-5p, hsa-miR-124-3p, hsa-miR-1247-3p, hsa-miR-1249-3p, hsa-miR-1277-5p, hsa-miR-128-3p, hsa-miR-1283, hsa-miR-1284, hsa-miR-1304-3p, hsa-miR-1307-3p, hsa-miR-130a-3p, hsa-miR-130b-3p, hsa-miR-132-3p, hsa-miR-140-5p,
hsa-miR-1468-3p, hsa-miR-148a-3p, hsa-miR-148b-3p, hsa-miR-149-5p, hsa-miR-152-3p, hsa-miR-155-5p, hsa-miR-17-5p, hsa-miR-181a-5p, hsa-miR-181b-5p, hsa-miR-181c-5p, hsa-miR-181d-5p, hsa-miR-185-5p, hsa-miR-187-5p, hsa-miR-190a-3p, hsa-miR-197-5p, hsa-miR-1972, hsa-miR-199a-5p, hsa-miR-19a-3p, hsa-miR-19b-3p, hsa-miR-203b-3p, hsa-miR-205-3p, hsa-miR-20a-5p, hsa-miR-20b-5p, hsa-miR-212-3p, hsa-miR-216a-3p,
hsa-miR-223-3p, hsa-miR-223-5p, hsa-miR-2276-3p, hsa-miR-2277-3p, hsa-miR-2392, hsa-miR-26b-3p, hsa-miR-26b-5p, hsa-miR-27a-3p, hsa-miR-27b-3p, hsa-miR-299-5p, hsa-miR-300, hsa-miR-301a-3p, hsa-miR-301b-3p, hsa-miR-30a-5p, hsa-miR-30b-5p, hsa-miR-30c-5p, hsa-miR-30d-5p, hsa-miR-30e-5p, hsa-miR-3116, hsa-miR-3121-3p, hsa-miR-3121-5p, hsa-miR-3132, hsa-miR-3133, hsa-miR-3155a, hsa-miR-3155b,
hsa-miR-3187-3p, hsa-miR-3190-5p, hsa-miR-323b-5p, hsa-miR-324-5p, hsa-miR-335-5p, hsa-miR-3605-5p, hsa-miR-3610, hsa-miR-3613-3p, hsa-miR-3617-5p, hsa-miR-3666, hsa-miR-3681-3p, hsa-miR-377-3p, hsa-miR-381-3p, hsa-miR-3913-3p, hsa-miR-3942-3p, hsa-miR-410-3p, hsa-miR-410-5p, hsa-miR-4251, hsa-miR-4262, hsa-miR-4284, hsa-miR-4286, hsa-miR-4295, hsa-miR-4301, hsa-miR-4428, hsa-miR-4438,
hsa-miR-4442, hsa-miR-448, hsa-miR-4495, hsa-miR-449b-3p, hsa-miR-450b-5p, hsa-miR-4529-5p, hsa-miR-4539, hsa-miR-454-3p, hsa-miR-455-5p, hsa-miR-4638-5p, hsa-miR-4666a-3p, hsa-miR-4668-3p, hsa-miR-4681, hsa-miR-4691-3p, hsa-miR-4708-3p, hsa-miR-4709-5p, hsa-miR-4717-5p, hsa-miR-4786-5p, hsa-miR-4795-5p, hsa-miR-4803, hsa-miR-484, hsa-miR-494-5p, hsa-miR-495-3p, hsa-miR-501-5p, hsa-miR-5011-5p,
hsa-miR-506-5p, hsa-miR-5091, hsa-miR-5094, hsa-miR-511-3p, hsa-miR-518a-5p, hsa-miR-519a-3p, hsa-miR-519b-3p, hsa-miR-519c-3p, hsa-miR-519d-3p, hsa-miR-520d-5p, hsa-miR-520g-3p, hsa-miR-520h, hsa-miR-524-5p, hsa-miR-526b-3p, hsa-miR-527, hsa-miR-539-5p, hsa-miR-548ac, hsa-miR-548aj-5p, hsa-miR-548aw, hsa-miR-548b-3p, hsa-miR-548bb-3p, hsa-miR-548c-3p, hsa-miR-548d-3p, hsa-miR-548f-5p, hsa-miR-548g-5p,
hsa-miR-548h-3p, hsa-miR-548x-5p, hsa-miR-548z, hsa-miR-5688, hsa-miR-5739, hsa-miR-593-3p, hsa-miR-605-5p, hsa-miR-6083, hsa-miR-615-3p, hsa-miR-641, hsa-miR-6511b-5p, hsa-miR-6516-3p, hsa-miR-659-3p, hsa-miR-661, hsa-miR-6716-5p, hsa-miR-6741-3p, hsa-miR-6741-5p, hsa-miR-6742-3p, hsa-miR-6746-5p, hsa-miR-6765-3p, hsa-miR-6771-5p, hsa-miR-6776-5p, hsa-miR-6782-5p, hsa-miR-6807-5p, hsa-miR-6811-5p,
hsa-miR-6818-3p, hsa-miR-6845-3p, hsa-miR-6867-5p, hsa-miR-6872-3p, hsa-miR-6890-3p, hsa-miR-6894-5p, hsa-miR-6895-3p, hsa-miR-7-1-3p, hsa-miR-7-2-3p, hsa-miR-7106-5p, hsa-miR-7108-3p, hsa-miR-7151-3p, hsa-miR-744-5p, hsa-miR-7704, hsa-miR-7851-3p, hsa-miR-802, hsa-miR-8053, hsa-miR-8064, hsa-miR-8485, hsa-miR-877-3p, hsa-miR-9-5p, hsa-miR-92a-3p, hsa-miR-92b-3p, hsa-miR-93-5p, hsa-miR-96-5p,
hsa-miR-98-3p

microRNA set: plasma lipoprotein particle clearance (GO:0034381)
